Organism: Homo sapiens
Source: Harmonizome dataset Pathway Commons Protein-Protein Interactions
Set type: interacting protein
Association: protein-protein associations from low-throughput or high-throughput protein-protein interaction data
Measurement: association by data aggregation

Genes (2):
UBC, SKP1

Gene set: FBXO16
F-box protein 16. This gene encodes a member of the F-box protein family, members of which are characterized by an approximately 40 amino acid motif, the F-box. The F-box proteins constitute one of the four subunits of ubiquitin protein ligase complex called SCFs (SKP1-cullin-F-box), which function in phosphorylation-dependent ubiquitination. The F-box proteins are divided into three classes: Fbws containing WD-40 domains, Fbls containing leucine-rich repeats, and Fbxs containing either different protein-protein interaction modules or no recognizable motifs. The protein encoded by this gene belongs to the Fbx class. Multiple transcript variants encoding different isoforms have been found for this gene. [provided by RefSeq, Apr 2012] (NCBI Entrez Gene Database, 157574)
Link: http://www.ncbi.nlm.nih.gov/gene/157574
